Organism: Drosophila melanogaster
Source: FlyEnrichr library GO Biological Process 2018
Set type: genes annotated to a Gene Ontology biological process

Genes (21):
- Atg7 (Autophagy-related 7)
- Charon (charon)
- GNBP2 (Gram-negative bacteria binding protein 2)
- sima (similar)
- brm (brahma)
- GNBP3 (Gram-negative bacteria binding protein 3)
- p38b (p38b MAP kinase)
- Toll-7 (Toll-7)
- Atg18a (Autophagy-related 18a)
- Rel (Relish)
- CYLD (Cylindromatosis)
- CG10333 (uncharacterized protein)
- akirin (akirin)
- G9a (G9a)
- GNBP1 (Gram-negative bacteria binding protein 1)
- Rm62 (Rm62)
- CanA1 (Calcineurin A1)
- Traf6 (TNF-receptor-associated factor 6)
- me31B (maternal expression at 31B)
- mor (moira)
- IKKbeta (I-kappaB kinase beta)

Set: regulation of defense response (GO:0031347)
